# EPILEPTIC ENCEPHALOPATHY, EARLY INFANTILE, 21

Organism: Homo sapiens
Source: DisGeNET, all sources
Class: Disease or Syndrome

Score 0.3 or more (1):
- NECAP1 (NECAP endocytosis associated 1)

Score 0.1 to 0.3 (10):
- GNAO1 (G protein subunit alpha o1)
- GOT2 (glutamic-oxaloacetic transaminase 2)
- KCNQ2 (potassium voltage-gated channel subfamily Q member 2)
- SCN1A (sodium voltage-gated channel alpha subunit 1)
- SCN8A (sodium voltage-gated channel alpha subunit 8)
- STXBP1 (syntaxin binding protein 1)
- CACNA2D2 (calcium voltage-gated channel auxiliary subunit alpha2delta 2)
- SLC25A22 (solute carrier family 25 member 22)
- HCN1 (hyperpolarization activated cyclic nucleotide gated potassium channel 1)
- SCN1A-AS1 (SCN1A and SCN9A antisense RNA 1)

UMLS: C4014430
